Set: ATPase dependent transmembrane transport complex
Species: Homo sapiens
Database: Harmonizome dataset GO Cellular Component Annotations 2025
Description: A transmembrane protein complex that functions in ATPase dependent active transport across a membrane. (Gene Ontology, GO_0098533)
Link: http://amigo.geneontology.org/amigo/term/GO:0098533
Set type: cellular component
Association: gene-cellular component associations from curated gene annotations
Measurement: association by literature curation

Genes (7):
- ABCA2 (ATP binding cassette subfamily A member 2)
- ABCB6 (ATP binding cassette subfamily B member 6 (LAN blood group))
- ABCB8 (ATP binding cassette subfamily B member 8)
- ABCD4 (ATP binding cassette subfamily D member 4)
- ABCG5 (ATP binding cassette subfamily G member 5)
- ABCG8 (ATP binding cassette subfamily G member 8)
- SLC9A1 (solute carrier family 9 member A1)
